Organism: Mus musculus
Source: Mouse Genome Informatics, Mammalian Phenotype annotations of single-gene genotypes

Genes whose perturbation gives this phenotype (2):
- Enpp1 (ectonucleotide pyrophosphatase/phosphodiesterase 1): Enpp1<ttw-Ham>/Enpp1<ttw-Ham> PMID:24770645
- Ids (iduronate 2-sulfatase): Ids<tm1Dkji>/Y PMID:20652491

Further genes annotated to more specific terms (1):
- Tnf (tumor necrosis factor)

Phenotype: abnormal hand joint morphology
any structural anomaly of any skeletal joint that is part of a hand (manus)
Identifier: MP:0030811
Synonyms: abnormal manus joint morphology
Parent terms: is a abnormal synovial joint morphology; is a abnormal autopod joint morphology; is a abnormal forelimb joint morphology
Child terms with annotated genes: abnormal wrist joint morphology (1)
